GO term: cellular response to gonadotropin-releasing hormone
Species: Danio rerio
Database: Gene Ontology annotations
Description: Any process that results in a change in state or activity of a cell (in terms of movement, secretion, enzyme production, gene expression, etc.) as a result of a gonadotropin-releasing hormone stimulus. Gonadotropin-releasing hormone (GnRH) is a peptide hormone responsible for the release of follicle-stimulating hormone (FSH) and luteinizing hormone (LH) from the anterior pituitary. GnRH is synthesized and released by the hypothalamus.
Identifier: GO:0097211
Synonyms: cellular response to GnRH; cellular response to gonadotrophin-releasing hormone
Parent terms: is a cellular response to peptide hormone stimulus; is a response to gonadotropin-releasing hormone
Aspect: biological process
Evidence codes: IEA electronic annotation

Genes annotated directly: involved in, IEA (4):
gpr173, gnrhr4, gnrhr1, gnrhr3
